Organism: Homo sapiens
Source: Orphanet rare diseases and associated genes

Associated genes (2):
- MYCN (MYCN proto-oncogene, bHLH transcription factor): candidate gene tested, (not yet assessed) PMID:23498719 PMID:23498720
- RB1 (RB transcriptional corepressor 1): disease-causing somatic mutation(s), PMID:23498719 PMID:23498780 PMID:16934146

Disease: Non-hereditary retinoblastoma
Identifier: ORPHA:357034
Parent terms: is a Retinoblastoma
